thiol oxidase activity
Xenopus tropicalis, Gene Ontology annotations

Catalysis of the reaction: 2 R'C(R)SH + O2 = R'C(R)S-S(R)CR' + 2 H2O2.

Identifier: GO:0016972
Parent terms: is a disulfide oxidoreductase activity; is a oxidoreductase activity, acting on a sulfur group of donors, oxygen as acceptor
Child terms with annotated genes: flavin-dependent sulfhydryl oxidase activity (4)
Aspect: molecular function
Evidence codes: IEA electronic annotation; ISS sequence or structural similarity

Genes annotated directly (1):
- ero1a (endoplasmic reticulum oxidoreductase alpha): enables, IEA; ISS

Genes annotated directly: enables, IEA (4):
- ero1b (endoplasmic reticulum oxidoreductase beta)
- gfer (growth factor, augmenter of liver regeneration)
- qsox1 (quiescin sulfhydryl oxidase 1)
- qsox2 (quiescin sulfhydryl oxidase 2)
